# GO0032589 neuron projection membrane

Organism: Mus musculus
Source: miEAA, miRWalk GO mature

microRNAs (6):
mmu-miR-340-5p, mmu-miR-301b-3p, mmu-miR-7b-5p, mmu-miR-19b-3p, mmu-miR-297a-5p, mmu-miR-194-5p
